AGA codon-amino acid adaptor activity
Candida albicans SC5314, Gene Ontology annotations

A triplet codon-amino acid adaptor activity that recognizes an AGA codon.

Identifier: GO:0033447
Parent terms: is a triplet codon-amino acid adaptor activity
Aspect: molecular function
Evidence codes: ISM sequence model; ISS sequence or structural similarity

Genes annotated directly (6):
- tR(UCU)1 (tRNA-Arg): enables, ISM PMID:9023104
- tR(UCU)2 (tRNA-Arg): enables, ISM PMID:9023104
- tR(UCU)3 (tRNA-Arg): enables, ISM PMID:9023104
- tR(UCU)4 (tRNA-Arg): enables, ISM PMID:9023104
- tR(UCU)5 (tRNA-Arg): enables, ISM PMID:9023104
- tR(UCU)6mt: enables, ISM PMID:9023104; ISS PMID:15449175
